psenen
Homo sapiens, Harmonizome dataset GeneRIF Biological Term Annotations

presenilin enhancer gamma secretase subunit. Presenilins, which are components of the gamma-secretase protein complex, are required for intramembranous processing of some type I transmembrane proteins, such as the Notch proteins and the beta-amyloid precursor protein. Signaling by Notch receptors mediates a wide range of developmental cell fates. Processing of the beta-amyloid precursor protein generates neurotoxic amyloid beta peptides, the major component of senile plaques associated with Alzheimer's disease. This gene encodes a protein that is required for Notch pathway signaling, and for the activity and accumulation of gamma-secretase. Mutations resulting in haploinsufficiency for this gene cause familial acne inversa-2 (ACNINV2). Alternative splicing results in multiple transcript variants. [provided by RefSeq, Jul 2013] (NCBI Entrez Gene Database, 55851)

Set type: biological term
Association: gene-biological term associations from literature-supported statements describing functions of genes
Measurement: association by literature curation

Genes (4):
NCSTN PSEN1 PSENEN U2AF1L4
